microRNA set: regulation of atrial cardiac muscle cell membrane repolarization (GO:0060372)
Species: Mus musculus
Database: miEAA, GO Annotations indirect mature

microRNAs (1):
mmu-miR-1a-3p
